Organism: Mus musculus
Source: Enrichr library MGI Mammalian Phenotype Level 4 2024
Set type: genes associated with a phenotype
Resource: http://www.informatics.jax.org/

Genes (15):
Lrrk2, ZNF597, Lynx1, Pitx3, Zfp503, Trim67, Htt, Cep55, Lhx8, Ireb2, Ppm1l, Jakmip1, Vangl2, Tor1a, Nr2f1

Set: Abnormal Dorsal Striatum Morphology MP:0004102
